microRNA set: Fat digestion and absorption
Species: Homo sapiens
Database: miEAA, KEGG mature

microRNAs (533):
hsa-miR-548ai, hsa-miR-4696, hsa-miR-615-3p, hsa-miR-373-3p, hsa-miR-4659b-5p, hsa-miR-3191-5p, hsa-miR-7-5p, hsa-miR-181a-5p, hsa-miR-3680-5p, hsa-miR-6866-5p, hsa-miR-516a-3p, hsa-miR-181b-5p, hsa-miR-20b-5p, hsa-miR-372-5p, hsa-miR-7154-3p, hsa-miR-4537, hsa-miR-4295, hsa-miR-767-5p, hsa-miR-4421, hsa-miR-940, hsa-miR-520h, hsa-miR-6883-5p, hsa-miR-3123, hsa-miR-661, hsa-miR-19b-2-5p,
hsa-miR-2115-5p, hsa-miR-6501-5p, hsa-miR-18b-5p, hsa-miR-181c-5p, hsa-miR-34c-5p, hsa-miR-4736, hsa-miR-92a-2-5p, hsa-miR-335-5p, hsa-miR-450b-5p, hsa-miR-1207-5p, hsa-miR-6889-3p, hsa-miR-5589-5p, hsa-miR-5690, hsa-miR-562, hsa-miR-526b-3p, hsa-miR-4511, hsa-miR-3151-5p, hsa-miR-6729-3p, hsa-miR-484, hsa-miR-1-3p, hsa-miR-6885-3p, hsa-miR-4772-3p, hsa-miR-302c-3p, hsa-miR-330-5p, hsa-miR-516b-3p,
hsa-miR-1253, hsa-miR-30b-3p, hsa-miR-5582-5p, hsa-miR-4428, hsa-miR-384, hsa-miR-411-5p, hsa-miR-4740-3p, hsa-miR-4489, hsa-miR-6504-3p, hsa-miR-6499-3p, hsa-miR-106b-5p, hsa-miR-6770-5p, hsa-miR-552-3p, hsa-miR-7107-5p, hsa-miR-519d-3p, hsa-miR-6799-5p, hsa-miR-7110-5p, hsa-miR-1827, hsa-miR-6809-3p, hsa-miR-26a-5p, hsa-miR-135a-5p, hsa-miR-618, hsa-miR-338-3p, hsa-miR-6779-5p, hsa-miR-6884-5p,
hsa-miR-6859-5p, hsa-miR-183-5p, hsa-miR-4529-5p, hsa-miR-4746-3p, hsa-miR-371a-5p, hsa-miR-6736-3p, hsa-miR-3125, hsa-miR-7851-3p, hsa-miR-135b-5p, hsa-miR-4282, hsa-miR-6805-3p, hsa-miR-4328, hsa-miR-1470, hsa-miR-1272, hsa-miR-4326, hsa-miR-642a-5p, hsa-miR-1587, hsa-miR-4498, hsa-miR-766-5p, hsa-miR-93-3p, hsa-miR-449a, hsa-miR-6506-5p, hsa-miR-3610, hsa-miR-6817-5p, hsa-miR-4768-5p,
hsa-miR-619-5p, hsa-miR-885-5p, hsa-miR-449b-5p, hsa-miR-744-3p, hsa-miR-634, hsa-miR-124-3p, hsa-miR-6134, hsa-miR-4420, hsa-miR-613, hsa-miR-4722-3p, hsa-miR-501-5p, hsa-miR-103a-2-5p, hsa-miR-372-3p, hsa-miR-1915-3p, hsa-miR-148b-3p, hsa-miR-4723-3p, hsa-miR-1249-5p, hsa-miR-548t-5p, hsa-miR-3620-3p, hsa-miR-15b-5p, hsa-miR-4726-3p, hsa-miR-302e, hsa-miR-490-3p, hsa-miR-3609, hsa-miR-6783-5p,
hsa-miR-625-3p, hsa-miR-340-3p, hsa-miR-34a-5p, hsa-miR-24-3p, hsa-miR-185-3p, hsa-miR-195-5p, hsa-miR-365b-5p, hsa-miR-3187-3p, hsa-miR-922, hsa-miR-15a-5p, hsa-miR-624-5p, hsa-miR-548au-3p, hsa-miR-7155-5p, hsa-miR-17-3p, hsa-miR-520b-3p, hsa-miR-4271, hsa-miR-7162-5p, hsa-miR-4779, hsa-miR-5699-3p, hsa-miR-6127, hsa-miR-3162-3p, hsa-miR-7977, hsa-miR-4756-5p, hsa-miR-5196-5p, hsa-miR-4769-3p,
hsa-miR-7975, hsa-miR-6769b-3p, hsa-miR-6715a-3p, hsa-miR-106a-3p, hsa-miR-6080, hsa-miR-548az-5p, hsa-miR-3190-5p, hsa-miR-218-5p, hsa-miR-924, hsa-miR-7854-3p, hsa-miR-497-5p, hsa-miR-3937, hsa-miR-33a-3p, hsa-miR-6516-5p, hsa-miR-3667-5p, hsa-miR-6827-3p, hsa-miR-4472, hsa-miR-125b-5p, hsa-miR-6510-3p, hsa-miR-4728-5p, hsa-miR-6516-3p, hsa-miR-196a-5p, hsa-miR-181b-3p, hsa-miR-8064, hsa-miR-498-5p,
hsa-miR-130a-3p, hsa-miR-570-5p, hsa-miR-6511a-3p, hsa-miR-6876-5p, hsa-miR-8067, hsa-miR-1224-3p, hsa-miR-6771-3p, hsa-miR-1289, hsa-miR-4505, hsa-miR-302a-3p, hsa-miR-6872-3p, hsa-miR-5694, hsa-miR-4727-5p, hsa-miR-499b-5p, hsa-miR-4433a-3p, hsa-miR-3919, hsa-miR-3664-5p, hsa-miR-6871-3p, hsa-miR-4709-3p, hsa-miR-873-3p, hsa-miR-4495, hsa-miR-7110-3p, hsa-miR-3675-3p, hsa-miR-6870-3p, hsa-miR-377-5p,
hsa-miR-23a-3p, hsa-miR-20a-5p, hsa-miR-155-5p, hsa-miR-342-3p, hsa-miR-3120-3p, hsa-miR-223-3p, hsa-miR-6881-3p, hsa-miR-4279, hsa-miR-27a-3p, hsa-miR-129-5p, hsa-miR-513a-5p, hsa-miR-6807-5p, hsa-miR-1295b-3p, hsa-miR-3613-3p, hsa-miR-6780b-5p, hsa-miR-6072, hsa-miR-4783-5p, hsa-miR-580-3p, hsa-miR-1226-3p, hsa-miR-1292-3p, hsa-miR-3664-3p, hsa-miR-5006-3p, hsa-miR-548p, hsa-miR-1304-3p, hsa-miR-3620-5p,
hsa-miR-6872-5p, hsa-miR-130b-3p, hsa-miR-504-3p, hsa-miR-7162-3p, hsa-miR-3135b, hsa-miR-548ba, hsa-miR-4755-5p, hsa-miR-1976, hsa-miR-6785-5p, hsa-miR-19a-3p, hsa-miR-1307-3p, hsa-miR-19b-3p, hsa-miR-2467-5p, hsa-miR-1910-3p, hsa-miR-193b-5p, hsa-miR-8063, hsa-miR-1270, hsa-miR-4671-3p, hsa-miR-665, hsa-miR-485-5p, hsa-miR-5691, hsa-miR-1233-5p, hsa-miR-181d-3p, hsa-miR-6727-3p, hsa-miR-1468-3p,
hsa-miR-4747-5p, hsa-miR-448, hsa-miR-339-5p, hsa-miR-4695-3p, hsa-miR-3672, hsa-miR-216a-5p, hsa-miR-520c-3p, hsa-miR-3188, hsa-miR-301a-3p, hsa-miR-607, hsa-miR-4468, hsa-miR-6764-3p, hsa-miR-6511b-3p, hsa-miR-593-3p, hsa-miR-548ah-5p, hsa-miR-4478, hsa-miR-19b-1-5p, hsa-miR-4463, hsa-miR-3120-5p, hsa-miR-6829-3p, hsa-miR-5739, hsa-miR-544a, hsa-miR-4714-3p, hsa-miR-6791-3p, hsa-miR-5192,
hsa-miR-558, hsa-miR-19a-5p, hsa-miR-3689a-3p, hsa-miR-6797-5p, hsa-miR-6511a-5p, hsa-miR-3116, hsa-miR-4793-5p, hsa-miR-6133, hsa-miR-650, hsa-miR-451b, hsa-miR-5186, hsa-miR-520d-3p, hsa-miR-6778-3p, hsa-miR-6873-3p, hsa-miR-4306, hsa-miR-3065-3p, hsa-miR-33b-3p, hsa-miR-138-2-3p, hsa-miR-4446-5p, hsa-miR-181d-5p, hsa-miR-150-5p, hsa-miR-3614-5p, hsa-miR-4698, hsa-miR-6891-5p, hsa-miR-5004-5p,
hsa-miR-302b-3p, hsa-miR-4739, hsa-miR-194-3p, hsa-miR-431-5p, hsa-miR-520a-3p, hsa-miR-6833-3p, hsa-miR-6780a-3p, hsa-miR-520g-3p, hsa-miR-518c-5p, hsa-miR-320e, hsa-miR-3929, hsa-miR-4768-3p, hsa-miR-3173-3p, hsa-miR-181b-2-3p, hsa-miR-3650, hsa-miR-4262, hsa-miR-4476, hsa-miR-3133, hsa-miR-520e-3p, hsa-miR-6508-5p, hsa-miR-4519, hsa-miR-4711-5p, hsa-miR-7112-5p, hsa-miR-6845-3p, hsa-miR-454-3p,
hsa-miR-502-5p, hsa-miR-27b-3p, hsa-miR-33b-5p, hsa-miR-106a-5p, hsa-miR-6835-5p, hsa-miR-6752-5p, hsa-miR-6847-5p, hsa-miR-5001-5p, hsa-miR-4731-5p, hsa-miR-148a-5p, hsa-miR-26b-3p, hsa-miR-6751-5p, hsa-miR-17-5p, hsa-miR-7106-5p, hsa-miR-10a-5p, hsa-miR-545-3p, hsa-miR-6840-3p, hsa-miR-6824-3p, hsa-miR-6869-5p, hsa-miR-16-5p, hsa-miR-6892-3p, hsa-miR-548ag, hsa-miR-4659a-5p, hsa-miR-5685, hsa-miR-764,
hsa-miR-4531, hsa-miR-3689b-3p, hsa-miR-6778-5p, hsa-miR-6814-5p, hsa-miR-9-5p, hsa-miR-3192-5p, hsa-miR-5699-5p, hsa-miR-4644, hsa-miR-6764-5p, hsa-miR-8052, hsa-miR-3158-5p, hsa-miR-4510, hsa-miR-4423-5p, hsa-miR-5091, hsa-miR-6836-3p, hsa-miR-5197-3p, hsa-miR-184, hsa-miR-6891-3p, hsa-miR-130b-5p, hsa-miR-5590-5p, hsa-miR-4502, hsa-miR-6855-5p, hsa-miR-4492, hsa-miR-6864-3p, hsa-miR-6888-3p,
hsa-miR-1321, hsa-miR-4494, hsa-miR-7151-5p, hsa-miR-4309, hsa-miR-10b-5p, hsa-miR-373-5p, hsa-miR-4638-5p, hsa-miR-6893-5p, hsa-miR-3179, hsa-miR-5089-5p, hsa-miR-6722-5p, hsa-miR-96-5p, hsa-miR-3916, hsa-miR-4753-3p, hsa-miR-93-5p, hsa-miR-4763-3p, hsa-miR-193b-3p, hsa-miR-1296-3p, hsa-miR-520f-5p, hsa-miR-1911-5p, hsa-miR-2278, hsa-miR-199a-5p, hsa-miR-203a-3p, hsa-miR-616-5p, hsa-miR-6883-3p,
hsa-miR-326, hsa-miR-6823-5p, hsa-miR-6784-3p, hsa-miR-5697, hsa-miR-6818-3p, hsa-miR-324-5p, hsa-miR-7111-3p, hsa-miR-6895-3p, hsa-miR-512-5p, hsa-miR-301b-3p, hsa-miR-603, hsa-miR-1267, hsa-miR-302d-3p, hsa-miR-30d-5p, hsa-miR-148a-3p, hsa-miR-4435, hsa-miR-877-3p, hsa-miR-6728-3p, hsa-miR-8485, hsa-miR-4675, hsa-miR-23b-3p, hsa-miR-33a-5p, hsa-miR-3977, hsa-miR-6890-3p, hsa-miR-6086,
hsa-miR-5698, hsa-miR-424-5p, hsa-miR-512-3p, hsa-miR-6747-3p, hsa-miR-4530, hsa-miR-510-5p, hsa-miR-6715b-3p, hsa-miR-4252, hsa-miR-873-5p, hsa-miR-4290, hsa-miR-28-3p, hsa-miR-128-3p, hsa-miR-7160-5p, hsa-miR-5571-3p, hsa-miR-4323, hsa-miR-744-5p, hsa-miR-455-3p, hsa-miR-186-3p, hsa-miR-6515-5p, hsa-miR-7151-3p, hsa-miR-4294, hsa-miR-3612, hsa-miR-653-3p, hsa-miR-6789-3p, hsa-miR-30c-5p,
hsa-miR-6129, hsa-miR-122-5p, hsa-miR-3121-5p, hsa-miR-4751, hsa-miR-548q, hsa-miR-367-5p, hsa-miR-4447, hsa-miR-6500-3p, hsa-miR-4656, hsa-miR-1247-3p, hsa-miR-4690-3p, hsa-miR-152-3p, hsa-miR-6849-3p, hsa-miR-4695-5p, hsa-miR-6894-5p, hsa-miR-365a-5p, hsa-miR-605-3p, hsa-miR-3975, hsa-miR-5196-3p, hsa-miR-1234-3p, hsa-miR-6838-5p, hsa-miR-4798-3p, hsa-miR-18a-5p, hsa-miR-3689d, hsa-miR-3666,
hsa-miR-1273h-5p, hsa-miR-4283, hsa-miR-98-5p, hsa-miR-30e-5p, hsa-miR-6817-3p, hsa-miR-3689c, hsa-miR-6858-3p, hsa-miR-3202, hsa-miR-149-3p, hsa-miR-4776-3p, hsa-miR-26b-5p, hsa-miR-6738-3p, hsa-miR-1260b, hsa-miR-1305, hsa-miR-4741, hsa-miR-4735-3p, hsa-miR-3170, hsa-miR-1260a, hsa-miR-6887-3p, hsa-miR-192-3p, hsa-miR-4257, hsa-miR-4316, hsa-miR-122-3p, hsa-miR-6842-5p, hsa-miR-92b-3p,
hsa-miR-371b-5p, hsa-miR-6780a-5p, hsa-miR-6509-5p, hsa-miR-143-5p, hsa-miR-3183, hsa-miR-3663-3p, hsa-miR-1910-5p, hsa-miR-6721-5p, hsa-miR-92a-3p, hsa-miR-6803-5p, hsa-miR-5001-3p, hsa-miR-620, hsa-miR-5787, hsa-miR-21-5p, hsa-miR-5680, hsa-miR-4438, hsa-miR-6829-5p, hsa-miR-6862-3p, hsa-miR-500b-3p, hsa-miR-762, hsa-miR-455-5p, hsa-miR-4684-5p, hsa-miR-3198, hsa-miR-185-5p, hsa-miR-627-3p,
hsa-miR-4522, hsa-miR-3199, hsa-miR-6787-3p, hsa-miR-4725-3p, hsa-miR-2467-3p, hsa-miR-6732-3p, hsa-miR-6808-5p, hsa-miR-6130
